Organism: Saccharomyces cerevisiae
Source: YeastEnrichr library GO Biological Process 2018
Set type: genes annotated to a Gene Ontology biological process

Genes (10):
TPO4 HNM1 TPC1 TPO1 SAM3 FAA1 FAA4 RSB1 UGA4 DUR3

Gene list: organic cation transport (GO:0015695)
